Relations of Homo sapiens DAZ4 in curated interaction databases, through Pathway Commons

DAZ4 interacts with BOLL (HPRD) [PMID 12511597]; CFTR (IntAct) [PMID 35156780]; DAZL (HPRD) [PMID 12511597]; DZIP1 (HPRD) [PMID 12511597]; PUM2 (HPRD) [PMID 12511597]; QKI (HPRD) [PMID 12511597].